# ZNF311 (zinc finger protein 311)

Organism: Homo sapiens
Source: ChEA3 tissue library, lung
Content: genes co-expressed with the factor in samples of this tissue

Co-expressed genes (300):
XXBAC-BPGBPG34I8.1, AGPS-DT, OR51B3P, LHB, IGKV1OR1-1, RP11-713C19.1, RP11-589M4.2, OR7E11P, RP11-231P20.5, CTD-2315A10.1, RP11-397E7.1, KRT8P2, AC007790.4, CCER2, KRT18P33, MYO5BP1, HSPB1P2, BNIP3P5, RP11-178C3.6, VN1R83P, RP11-561N12.1, RP11-627K11.3, RP11-117N2.2, FXNP2, RP11-460N20.3,
ZNF239, DSTNP4, GLIPR1L1, RP11-571M6.15, RP11-161H23.8, TWF1P1, SNRPCP5, RP11-136I13.1, RPL23AP77, CNTNAP3P1, KRT18P65, TMA16P2, AC005522.6, RP11-313M3.1, CH507-42P11.2, BTF3P5, CTC-308K20.3, RBMX2P5, OR4F13P, CTB-60B18.10, SNRPCP10, PLAC1, HMGN2P30, CIMAP2, NPM1P12,
CGB7, RP11-852E15.1, PPIAP24, RP11-322L17.1, CTD-2312P21.1, RP11-119H12.5, KRTAP2-1, PCOTH, CDK2AP2P1, MKRN6P, TP53TG5, KRT19P2, POM121L1P, AC008427.2, CTB-31N19.2, RP11-265B8.5, HNRNPA1P5, OCM, BTF3P4, CGB3, SAPCD2P3, RP11-571F15.3, AC092573.2, RSL24D1P8, RPS20P14,
RP11-192M23.1, SUMO1P4, EEF1E1P1, TDO2, TMEM31, RPL24P7, RP11-631M6.3, KRTAP10-4, RPL7P20, HNRNPA1P29, SNRPD2P1, MTX2, PFN1P10, GPR152, SNX5P1, CTD-2140B24.4, TOP1MT, CYLC2, ACTL6A, TMED10P1, TRMT6, RP11-153M7.1, RP11-310H4.6, BTBD10, BTC,
NARS1, PRKCG, PEX12, BCL2L10, RP11-434J24.2, NPM1P35, NME2P1, RP3-339A18.3, ABCA17P, CHEK2P2, AL355480.3, HSP90AA5P, AF186192.5, MYL11, ARHGAP42, AC145212.2, RPL5P14, RP11-411B10.4, RP11-281O15.7, ATPSCKMT, RPS3AP53, RAB38, HSPA8P4, CCDC169-SOHLH2, ALG1L7P,
RP3-468K18.6, TAF7L, PRMT5, LRRC42, SNRPCP2, EIF2S2, BDH2P1, GDAP1, RP13-685P2.7, RP5-1022E24.6, PDCD6, RP11-314N13.10, RP11-678D18.1, IMPDH2, RP11-744D14.1, TNNT1, CTD-2510F5.6, KRT18P3, EIF3E, IARS1, ERGIC3, CCT5, CTD-2651B20.4, TAS2R15P, MBD4,
NUDT21, RP11-296P7.4, POGLUT2, SNRPCP13, KDF1, GALE, RP11-745A24.1, RP11-162A12.3, RP11-326C3.4, STAMBP, ARL4AP2, TRIM60P14, EIF3D, MSTO2P, QNG1, RBM4B, SYNPR, CGB5, RACK1, HCG4, EIF3H, WDR18, EEF1G, PTPRR, ARPC1A,
LAMC2, KNOP1, RHOD, GJB3, PAK1IP1, TAF1A, ETAA1, AC126544.4, PSMG1, RP11-715J22.1, TMEM230, TOM1L1, IDH3B, EIF3I, TSN, SMG8, RP11-366M4.11, PMS2P10, BMS1P8, FAF2, OTUD6B, RIOK2, PPIAP23, ZBED8L, MAGEF1,
GLYAT, VDAC3P1, SHMT2, RP11-381E24.1, RP11-278C7.1, CDK7, PYCR1, EEF1DP4, NAP1L3, PARP2, MORF4L2, AK2, PLK4, TRAF7, HAND1, FSTL5, AC068533.7, ZNF614, FOXK2, VN1R2, ATP5MC1P7, KASH5, TOMM20P1, DYNC2I2, TARS1,
ARHGAP40, RPL32P33, HINT1P2, ZNF354C, RP11-163G10.2, POLD2, RP11-707G14.8, SARS1, CBLC, GANAB, GTF2H2C_2, BMS1P10, RPL7AP34, DNTTIP1, RP11-174N3.4, HS6ST2, KIF15, RP11-585F1.8, MST1R, ZNF512B, C6orf52, RYK, NPM1P30, ERAL1, RIOX2,
NOSIP, ZC2HC1A, AP1AR, OCIAD1, CLDN12, LAMB3, PSMC1P3, HSPE1P9, LARS1, METAP1, RPL12, BTF3L4P2, ADGRA3, MRPL3, RPLP0, LAMA3, MTHFD2, GPSM2, CTC-360J11.4, MFSD8, CDCA7L, PSAT1, DVL1, CPLX4, P2RY2,
SEPTIN8, DPPA2, ACTG1, RPL7A, VAV2, CDH3, OR7E59P, TNFRSF12A, CTNNA1, RARG, ST13P19, RP11-364P2.2, KRT19, PHGDH, PLCB3, CYSRT1, AJUBA, FERMT1, THAP8, S100A14, RPL10A, CLPS, PLRG1, ASNS, ACRV1
